Organism: Homo sapiens
Source: ChEA3 tissue library, adipose
Content: genes co-expressed with the factor in samples of this tissue

Co-expressed genes (300):
CASD1, RAB33B, CCNT2, MAPK8, SEPSECS, PCMTD1, FOXN2, ZNF24, DPP8, MBTD1, OXR1, FBXO3, FHIP2A, PKN2, SENP6, BNIP2, ZDHHC21, CEP120, KRIT1, ZBTB44, ARL5A, DNAJB14, MFSD8, HCFC2, DCUN1D4,
CUL5, TAPT1, GPBP1, ATE1, TTC33, METTL14, AGTPBP1, CEPT1, PGGT1B, KATNBL1, ZDHHC17, APPBP2, EXOC5, ZNF680, AFTPH, CEP57, RB1CC1, TAF9B, PPM1A, UFL1, RELCH, STAM2, ITCH, SMAD4, ANGEL2,
MAP3K2, NAA30, ZMYND11, PUS10, APPL1, ZNF441, TMEM168, ZBTB1, MYNN, ZBTB33, ARB2A, CGGBP1, ZNF148, HBP1, CPNE3, TBL1XR1, FAR1, SACM1L, TMEM106B, GABPA, ATP6V1C1, ACBD5, ZNF84, RSBN1, PIKFYVE,
PDIK1L, CCDC39, RBM26, ZC3H11A, TENT2, ARPP19, KLHL24, ARHGAP12, FBXL3, RMND5A, RNF170, THUMPD1, USP12, KRR1, OTUD6B, ZBTB41, CCDC50, RNF138, MBNL1, TSNAX, TRMT13, FPGT, ZNF25, PEX1, ODR4,
SLC35A3, ZNF181, FYTTD1, RPS6KB1, USP47, CEP44, ZMYM5, SERINC1, ZNF354C, BTAF1, PIK3CA, FBXO38, SLC25A40, VEZT, PRKAR1A, SLK, PLEKHF2, SNRNP48, LMBRD2, ZNF12, SGK3, CRBN, DENND1B, MTF2, NR3C1,
ZBTB6, PPP4R3B, ALG10B, ZHX1, ZNF770, VPS54, CERT1, PAXBP1, CD2AP, G2E3, FCHO2, CHUK, PDS5A, NR2C1, SMAD5, SREK1IP1, TBC1D12, PRP4K, MBNL2, SF3B1, NBN, CBR4, TRIM23, RYK, RASA2,
FBXW7, YIPF6, TASOR, TRMT5, KLHL28, EEF1AKMT2, NAB1, ZBTB11, KANSL1L, MIS18BP1, PTPN4, CPNE8, UBR3, TMEM161B, TBC1D23, SKAP2, XPO4, ANKIB1, ABCD3, NUP54, ZMYM6, ZNF615, CAPZA2, MKLN1, PTBP2,
BCLAF1, PTAR1, PPP1CB, POLI, ZRANB2, CPSF6, GCFC2, SAMD8, ATG14, LRRC40, CD46, SPAG9, RNF19A, INTS2, CILK1, CCDC186, AP5M1, WWP1, ZFR, SHLD2, FAM8A1, STX7, TM9SF3, RIOK3, GGNBP2,
CREBRF, STAU2, RNF180, TRAPPC6B, YTHDC2, ZNF776, POLK, PALS1, RNF146, DDX59, TRMT1L, CDC40, PPP2R5C, QKI, SH3GLB1, KTN1, RNF38, PAFAH1B1, AKAP10, SNX14, ATAD1, MIER3, KAT2B, CMTR2, MDFIC,
CLASP2, PRPF40A, BTBD8, PDCD6IP, ANAPC4, PPP6R3, RIC8B, ZNF75D, MATR3, ZNF136, LIG4, ZNF33A, RABL3, CDC27, PJA2, NAA16, YES1, KMT5B, USPL1, CTDSPL2, CD164, NEK7, TUBE1, MAP4K3, NR1D2,
TBC1D15, RNF139, TTC14, SRSF10, ANKRD46, PHF20L1, ACAP2, IKZF5, DCAF17, ZNF326, C2orf69, SENP7, DLG1, SLU7, TBK1, AGPS, SLC25A36, XIAP, PHF10, SCAF11, SPIN1, ELF2, CLIP4, FBXO28, SLAIN2,
ARID4B, RBAK, MYSM1, CSDE1, UBL3, RNF13, SMARCAD1, LRP6, OSBPL9, RAB3GAP2, ING3, TIA1, RAB30, PICALM, SLC10A7, MARCHF7, ELMOD2, TRIM33, SOCS4, ABHD13, ZKSCAN8, KLF3, KLHL20, ZNF736, ZNF224

Transcription factor: ATF2 (activating transcription factor 2)
